Holcus lanatus: curated Gene Ontology annotations
Source: UniProt-GOA
Evidence codes: ISS sequence or structural similarity

plant-type cell wall loosening (biological process, GO:0009828)
- P43216 (Major pollen allergen Hol l 1): involved in, ISS
